Organism: Homo sapiens
Source: miEAA, NPInter mature

microRNAs (13):
- hsa-miR-493-5p
- hsa-miR-96-5p
- hsa-miR-92b-3p
- hsa-miR-363-5p
- hsa-miR-339-5p
- hsa-miR-25-3p
- hsa-miR-367-3p
- hsa-miR-140-3p
- hsa-miR-182-3p
- hsa-miR-1271-3p
- hsa-miR-92a-1-5p
- hsa-miR-29b-2-5p
- hsa-miR-502-5p

microRNA set: PLEKHG3
